DSH1
Homo sapiens, Harmonizome dataset Sanger Dependency Map Cancer Cell Line Proteomics

Link: https://cellmodelpassports.sanger.ac.uk/passports/SIDM00970
Set type: cell line
Association: gene-cell line associations by differential expression of genes across cell lines
Measurement: protein expression by mass spectrometry

Higher abundance (99):
AAK1, ACAA1, ACADL, ACOX1, ACP6, ADIRF, AKR1B1, AKR1C3, ANKMY2, ANXA11, AP1B1, AP1G2, AQR, ARHGEF34P, ARPC1A, ATP8B1, BCAT2, BPGM, C2CD5, CAPN1, CAVIN2, CCAR1, CD2AP, CDC42EP5, CLCA4,
CNOT12, COMT, CSTA, CSTB, CYB5A, DHRS2, EML2, ETV6, EVPL, FABP4, FBLN1, FCF1, FDFT1, GCLM, GLTP, GPATCH3, GPD1L, HMGCL, HPGD, IDH1, IL18R1, IRF3, IVL, KRT13, KRT84,
LANCL1, LXN, LYPLA1, MAP2K2, METAP1, METTL3, MZT1, NSF, OSBP, PGM2, PIK3C2B, PLCB3, PLCD1, PNKP, PPP1R13L, PRDX5, PTP4A2, RFC5, RUSC1, S100A11, S100A2, SCPEP1, SCUBE1, SF3B5, SNCG,
SPATA16, SPRR1A, SPRR3, SRC, SRI, SSH3, STAB1, STK24, SYF2, TAF15, TBC1D1, THEM6, TKTL2, TMED5, TNFAIP2, TOLLIP, TOM1L1, TOP2B, TSR1, UPK2, VASP, WDR6, ZC3H7A, ZNF566

Lower abundance (100):
ACAT1 ADGRE5 ALDH18A1 ANXA5 AURKB BCAR3 BCL7A BLOC1S1 BSG CCDC137 CDKN1A CDON CEACAM6 CEL COQ6 CRACR2B CRLF2 CUL4B DDX41 DHPS DHX37 DNAJB6 DPM1 DYNC1LI1 ECSIT
EHD2 EXOC8 FKBP14 FKBP9 GATB GBF1 GDPD1 GNAI2 GNB1 GNB2 GNL2 GTPBP3 HEATR1 HESX1 HNRNPAB IGF2BP2 IGFBPL1 ISCA1 ITGA5 KCNH1 KIF23 LAS1L LOC101929355 LOC105376613 LRCH4
LYAR MAP7D1 METAP2 MFGE8 MPDZ MRPL52 NCS1 NDUFAF2 NOC2L NOL10 NPAT NPM1 NRF1 NT5DC1 NUMBL NUP160 NUP188 NUP205 NUP35 NUP93 PALM2AKAP2 PALS2 PDE6D PKP4 PPAN
PPIP5K2 PPP1R18 PRKCI PRR12 PSIP1 QSOX2 RAB13 RGS19 RMND1 RPL7L1 RRM2 SLC38A10 SRA1 STAG1 SYVN1 TBC1D10B TMEM87A TMX4 TOMM22 TOR4A TP53 UBE2S UBE2T USE1 WDR43
